Disease: autosomal dominant intellectual developmental disorder 36
Species: Saccharomyces cerevisiae S288C
Database: Alliance of Genome Resources disease annotations
Description: An autosomal dominant intellectual developmental disorder that has material basis in an autosomal dominant mutation of the PPP2R1A gene on chromosome 19q13.41.
Identifier: DOID:0070066
Synonyms: autosomal dominant mental retardation 36; autosomal dominant non-syndromic intellectual disability 36; HJS2; Houge-Janssens syndrome 2; MICROCEPHALY-CORPUS CALLOSUM HYPOPLASIA-INTELLECTUAL DISABILITY-FACIAL DYSMORPHISM SYNDROME; MRD36
Parent terms: is a autosomal dominant intellectual developmental disorder; is a Houge-Janssens Syndrome
Evidence codes: IEA electronic annotation

Associated genes (1):
- TPD3 (protein phosphatase 2A structural subunit TPD3): implicated via orthology, IEA based on PPP2R1A (Hsa)
